Organism: Danio rerio
Source: Gene Ontology annotations
Aspect: biological process
Evidence codes: IBA biological aspect of ancestor

Genes annotated directly (1):
- gtf2h5 (general transcription factor IIH subunit 5): involved in, IBA

GO term: nucleotide-excision repair, preincision complex assembly
The aggregation, arrangement and bonding together of proteins on DNA to form the multiprotein complex involved in damage recognition, DNA helix unwinding, and endonucleolytic cleavage at the site of DNA damage. This assembly occurs before the phosphodiester backbone of the damaged strand is cleaved 3' and 5' of the site of DNA damage.
Identifier: GO:0006294
Synonyms: nucleotide-excision repair, preincision complex formation
Parent terms: is a protein-DNA complex assembly; part of nucleotide-excision repair
